GO term: positive regulation of SREBP signaling pathway
Species: Danio rerio
Database: Gene Ontology annotations
Description: Any process that activates or increases the frequency, rate or extent of the SREBP signaling pathway.
Identifier: GO:2000640
Synonyms: positive regulation of SREBP-mediated signaling pathway; positive regulation of SREBP-mediated signalling pathway
Parent terms: is a positive regulation of intracellular signal transduction; is a regulation of SREBP signaling pathway
Regulates: positively regulates SREBP signaling pathway
Aspect: biological process
Evidence codes: IEA electronic annotation; ISS sequence or structural similarity

Genes annotated directly (1):
- spring1 (SREBF pathway regulator in golgi 1): involved in, IEA; ISS
